Gene list: Aspergillosis
Species: Homo sapiens
Database: Enrichr library DisGeNET
Set type: genes associated with a disease
Resource: https://www.disgenet.org

Genes (14):
CD209, CLEC7A, CSF2, IFNG, PLG, PPBP, PTX3, S100B, TICAM1, TLR1, TLR3, TLR4, TLR6, TRIM69
